Hyaluronic acid (HA)
Therapeutic Target Database, successful target



Drugs by highest clinical status
Approved: Hyaluronidase (ovine) (modulator); Hylenex (modulator)
